Organism: Homo sapiens
Source: Human Reference Atlas ASCT+B tables
Organ: allen brain
References: Siletti, Kimberly et al. 2022. "Transcriptomic diversity of cell types across the adult human brain." bioRxiv. https://doi.org/10.1101/2022.10.12.511898; https://doi.org/10.1101/2022.10.12.511898

Gene markers (2):
- LINC01982 (long independently transcribed non-coding RNA 1982)
- SLC5A7 (solute carrier family 5 member 7)

Cell type: LRL_322, allen brain
Located in: gray matter of hindbrain
